Organism: Drosophila melanogaster
Source: Gene Ontology annotations
Aspect: biological process
Evidence codes: IMP mutant phenotype

Genes annotated directly (5):
- amn (amnesiac): involved in, IMP PMID:19995327
- Dh44 (Diuretic hormone 44): involved in, IMP PMID:37309249
- pain (painless): involved in, IMP PMID:17081265; IMP PMID:19995327
- ppk (pickpocket): involved in, IMP PMID:23033486
- Tbh (Tyramine beta hydroxylase): acts upstream of, IMP PMID:37309249

GO term: behavioral response to pain
Any process that results in a change in the behavior of an organism as a result of a pain stimulus. Pain stimuli cause activation of nociceptors, peripheral receptors for pain, include receptors which are sensitive to painful mechanical stimuli, extreme heat or cold, and chemical stimuli.
Identifier: GO:0048266
Synonyms: behavioural response to pain
Parent terms: is a behavior; is a response to pain
